2-oxo-4-hydroxy-4-carboxy-5-ureidoimidazoline decarboxylase activity
Homo sapiens, Gene Ontology annotations

Catalysis of the reaction: 5-hydroxy-2-oxo-4-ureido-2,5-dihydro-1H imidazole-5-carboxylate + H+ = S-allantoin + CO2.

Identifier: GO:0051997
Synonyms: 4-(carbamoylamino)-5-hydroxy-2-oxo-2,5-dihydro-1H-imidazole-5-carboxylate decarboxylase activity; OHCU decarboxylase activity
Parent terms: is a carboxy-lyase activity
Aspect: molecular function
Evidence codes: IBA biological aspect of ancestor

Shown not to apply (1):
- URAD (ureidoimidazoline (2-oxo-4-hydroxy-4-carboxy-5-) decarboxylase): enables, IBA
